Organism: Homo sapiens
Source: GTRD 20.06 (part 1 of 7)
Method: at least one ChIP-seq meta-cluster of the factor in the promoter, -1000 to +100 bp from the transcription start site

Bound genes (22257):
LOC107984399 FHDC1 COSMOC ARV1 AKAP8 FAM220A SLC20A1 NDUFS7 ITGB5 ENSG00000254733 MIR3165 HSPH1 FA2H ZNF740 LTC4S THPO PROS1 RGMA ATXN1 NCOA7 MISFA RPL41 TNS2 ENSG00000279704 PDCD7
ZNF576 ENSG00000238290 FAM171B SIN3B CHGA LINC01315 MIR4999 ENSG00000244585 ZCCHC12 ENSG00000184188 CDH11 AC093248.1 MSANTD2P1 RASA1 ENSG00000203395 PSMA1 DTX3 LOC105370941 HEPHL1 LINC00052 JADE2 KMT2E PAQR7 GFM2 DOK1
VIRMA STOX2 FOXC1 PRTN3 VCF1 GRIN2C AFAP1L2 AC097358.2 ENSG00000233720 TEX22 ENSG00000256843 ADGRD2 HSPE1-MOB4 RAI2 STAC2 ACIN1 PPIL3 ENSG00000251583 TM9SF3 MYCBP LOC105370969 EBF3 METTL6 ARGLU1 TNFSF12-TNFSF13
QPRT ZFP28-DT WDR5B-DT MBD2 NCK2 NR2E1 CTNNA2 GMPS AL158152.2 RNU6-1306P SAMD10 TMEM143 DNAJC5 AL591623.1 CT66 BAG5 ENSG00000218586 AC073957.1 TRPC7 ALK GPR180 RNA5SP358 ZNF516-DT DVL3 TMEM14A
TAPT1-AS1 FMC1-LUC7L2 NBEA ZNF625 HAUS5-DT ENSG00000277427 HOXA7 WWC2 APTX NAPEPLD LNCATV BCAS2 RNF19B TMCC2 EZH2 SENP1 PDCD6IP TSSK5P COMMD1 PRKAA1 RPP30 ZFP57 LOC124904072 FAM21EP BEST1
SNORD35B CFHR4 RAPGEF1 HGFAC PPT1 MAEL LINC03034 MRPL22 AIP AC011840.3 ENSG00000267110 AC137894.1 SPATA24 HHIP ENSG00000272822 DCDC2C TMEM109 NDUFS3 TMEM217 SIGLEC12 MEAF6 COX14 ENSG00000259910 LOC101928295 AP1M1
ADRA2A HHAT NT5E AGK-DT SF3B3 ENSG00000267426 LOC102723971 GOLM1 ZNF383 DLL1 AC025287.2 ADPRH FGD2 UBQLN1-AS1 MRPL54 PBDC1 SHCBP1L KLHL8 MCM3 DGLUCY FMNL1-AS1 NTRK1 SAP30L CCDC88A ENSG00000237276
TMEM131 TMEM30A-DT UBL5 ESR2 ENSG00000183148 PSPH DPH6 LOC124901856 SLC60A2 HCCS PCDHB16 ERCC6L2 SMIM17 MAJIN ENSG00000274740 ZBTB16 ENSG00000271938 EWSR1 AC138028.5 AKT1S1 NOP35P1 FBN2 DCBLD1 AC069209.1 MBLAC1
AC090907.1 ENSG00000225510 ANKZF1 HAPLN1 LOXL4 ENSG00000280033 ENSG00000257155 PPP2R3C MCM3AP-AS1 ENSG00000276427 MIR6771 CHURC1-FNTB ARRDC3 WDR4 CISD3 AC243960.1 SEC14L5 AL139287.1 SFRP1 TM2D2 ENSG00000271654 SCAND1 KIFC3 APBB1 HNRNPC
SPINK2 CAPZA1 SLC46A1 HBEGF PXK ENSG00000256720 EVA1C SNORD2 CRKL AFAP1L1 HIKESHI WASHC4 FKBP9 SPATA4 SLC25A11 CRACR2A HMGCS1 MPRIP CTB-30L5.1 IRF1 CMYA5 CYB5R4 STYXL1 AL451007.2 ARFGEF1
LMNB2 ZNF674 GRID2 TNFAIP2 LIFR FRMD4A PDCD6 ENTREP1 AC022146.2 TOPBP1 ENSG00000229989 ENSG00000283057 HIPK1-AS1 LOC105370532 MIR499B ENSG00000236200 POLE3 DDX60L SPECC1L-ADORA2A ETNK1 TNFRSF19 MINDY3 STPG2 ZNF253 ZNF789
MIR9-3HG ENSG00000270607 GLTPD2 WTAPP1 RAB11B LOC124902453 ENSG00000251680 NUCLEOLIN NFE4 CTDP1-DT LINC00689 PPP1R13L DHX9 EXOC5 CYLD ENSG00000276386 CHMP7 F13A1 LRRIQ1 LINC02709 HSD17B6 ENSG00000253882 POC1A PJA1 UBE2E2
DNAJB11 ADAM10 CALCOCO1 HPGD NUDT16L2P IFIT2 GAS5 DLX2-DT HOXC8 ENSG00000237938 RAP1GDS1 USP32 ENSG00000241946 ADRA1B UCN2 VPS13B-DT LOC102724023 SLC12A8 LINC01010 GRB14 AATBC ENSG00000276673 LRRC20 ENSG00000227492 AQP6
LINC01471 SIX1 EIF3D ARAP2 TAF1D NUDT2 LNPK SNRPB2 TPPP MIER3 PPP2R3A FBXO5 ZNF775-AS1 PALB2 ENSG00000224260 CREG2 GJD2-DT COX16 CDNF BCAP31 CPVL-AS2 ENHO CIB1 GPR18 PACSIN1
ENSG00000223797 ENSG00000244513 AC110285.5 RNF139-DT APOL6 TXN2 ZNF578 PTPN11 ENSG00000267559 AC093458.1 MIR625 SEPTIN7P2 FAM76A SNORD58A AC125494.1 CCDC17 GSS MIR1225 NPPB CPNE1 SYNM GOSR2 ENSG00000262660 USP45 SNX5
ENSG00000231840 MIR6821 LRRTM2 RTP4 CNBD2 MPG MIR3190 RIOK1 RPRD1B ZSCAN32 DMRTA2 KATNAL2 FAM50B SERF2 ITPR2 MPP1 ENSG00000277358 SIGLEC6 ZNF324B AC027682.2 RDH10-AS1 DOLPP1 STAT4-AS1 PSMD7 REEP1
CNRIP1 SS18L2 SLITRK5 ZNF700 NDUFB6 ENSG00000230438 ENSG00000235182 ZCCHC17 ADAD2-AS1 NDRG4 RAG1 EFHC2 TRAJ32 RAB39A HYCC2 ENSG00000259738 SNAP25-AS1 FXN AC008764.7 VMA12 TMEM181 FRG1HP AP002358.1 LOC124905092 ENSG00000230084
L3HYPDH FCER2 AC010536.3 SLC71A2 SEPTIN10 CLCC1 DYM NOX4 POLR2J4 ENSG00000279840 ZNF550 MIR3181 CSF3R CTSO METTL9 COLGALT2 ELMOD3 MAML1 PHF12 AC010907.2 LRRC1 LINC00528 USP42 UBE2Q2P1 PFDN1
UBE2E3 AF186192.1 ENSG00000185168 ZNF285 ENSG00000250238 PIGZ CT83 COL9A3 ATF7-NPFF LRRC24 NAPG AC010327.5 ATPSCKMT SLC2A14 NR3C1 CDK8 PFKFB4 AL121906.1 RAD51AP2 ALDH6A1 KAT8 MRPL43 TM4SF19 ENSG00000224607 ENSG00000259609
GPN1 ICAM1 ATRAID KCNK6 SPOCD1 PPHLN1 TP53BP2 SPTLC2 MIR6855 ALKBH1 AL356017.1 MTMR9 ENSG00000258376 C8orf33 ENTPD1-AS1 TRAF6 ZNF606 AP3B2 SORD AC084018.2 DDX11L10 C8orf88 RAB11A DBNDD1 CPLX3
MRPS9-AS2 CD248 NAALAD2 ARAP2-AS1 ATP1A2 PON3 DEGS1 ARHGAP19-SLIT1 NEIL1 AP002856.2 SNRPE FBXL15 MIR210HG MIA2 LIMD1 CFAP20DC DYNLT2B RTL10 AL360012.1 ENSG00000261886 AC005540.1 SCUBE1-AS1 ULBP3 SALL4 MELK
PALM AC134772.1 LOC100421294 MTCH1 AC007663.3 HEATR6 ENSG00000280248 RARS1 AC090409.1 CDK14 AC245884.1 ADAMTSL1 ENSG00000226386 KDM4D SPPL2B RAET1L PRR12 ENSG00000260874 ENSG00000180610 MED8 H4C5 AC079031.1 FARSA-AS1 ITPR1 TNS4
PDE7B ICAM4 PKLR VCL ALOX5 DSP-AS1 NEK10 AL732437.1 AC005606.2 CYRIA KANSL2 NOP2 FAM193A CYB5R5 VBP1 RASSF8-AS1 DRC5 FCGRT UBXN2A SMYD4 FAM135A-AS1 AQP8 ENSG00000254427 SLC46A3 FANCA
WARS2 FAM9C ENSG00000276892 XAB2 TRADD EMILIN3 RFESD RN7SL2 SUGT1 DRC10 PIR TOX2 YJU2B ENSG00000261303 GRIFIN LINC02323 QTRT2 TBC1D13 MYLK KLF4 AL022322.2 ENSG00000265818 KPNA6 IDE SLC39A14
STK32C AC005972.1 ENSG00000276302 KDM3B AC114956.1 C1RL ENSG00000281641 ENSG00000254320 H2BC13 MIR4521 ASH2L GNPDA2 CYB5R2 SORL1-AS1 FUT2 HPS1 U8 DNASE2 DMAP1 MIR4437 ZFP36 CHEK2P2 P2RY6 MOB4 STX2
ENGASE GPT2 WDR13 GAL3ST4 LINC00626 FTH1P25 ENSG00000273571 HMGCLL1 FAHD2B ENSG00000259700 ENSG00000237004 MIR3127 ENSG00000272921 SLC16A9 FASTKD1 C5orf24 PPP1R18 ALKBH7 ARRDC2 RHOC TEX264 DSCAM-AS1 SMAD4 SHISA3 TCIRG1
LMNB1 TRAV22 GPRC5D-AS1 ENSG00000232480 CDH8-AS1 MIR499A ZNF8-DT ZNF35 ENSG00000230992 POLR3B HDHD2 UGDH-AS1 TNFRSF4 ZFC3H1 ENSG00000260156 LINC01414 PRDM1 LINC01273 PLXND1 ENSG00000275157 NPBWR2 OTOP2 ITPRIPL2 ARMC3 ENSG00000255838
BRF2 MCCC2 C10orf95-AS1 AC007491.1 LNCTAM34A PIP5K1B KCTD11 SERPINA6 ENSG00000228323 FGG PRXL2A SLC52A2 DHX37 ITCH PSKH1 AFF3 ANAPC5 ENSG00000253257 AL449266.1 DACT3 PAX9 ENSG00000187536 SNX21 TRBV20OR9-2 PEG13
ZDHHC15 AC005828.4 ZKSCAN8 TMEM277P STRAP FLG-AS1 CCDC194 CLDND1-AS1 KCTD21-AS1 NBDY ZDHHC21 SAILR SYT17 WIF1 CRLF3 ENSG00000206549 RMP64 INTS8 SPCS1 LRRC8C-DT AL353708.1 LITATS1 MIR4695 CDC23 ATPAF2
SMG9 ENSG00000262810 HCFC1 ENSG00000267475 DNAJC30 PPIL6 SOX2 GSN CCDC120 AGPAT3 ZUP1 ENSG00000206168 AKR1B1 CDC37 ZNF326 AC108676.1 KNG1 ENSG00000230866 ENSG00000274934 CLDND1 FNIP2 ENSG00000141979 ABI2 AZU1 KIF4A
DNALI1 GLYATL1 STK24 CREB3L1 ZPLD2P SMUG1 LINC01431 DHCR7 SIGLEC17P CASP8 SAMD12 SSC5D CREB3L4 POU3F2 AP2A1 GTF2H2C ENSG00000271353 PSME3 ZNF692 CORO2B TREX1 BABAM2 ENSG00000283196 AL390719.2 RNF223
HSPB9 TSPYL5 QSOX2 RCCD1 CLEC2B WNT5B ZFR WNK4 SIRT7 DDX54 DNAJC28 PRIM1 ENSG00000279806 CTSD ENSG00000270149 SERTAD3 ENSG00000253242 SSR3 IGF2BP2 TSG101 CARHSP1 LYPD5 ZNF708 SCN5A TMEM216
RHCG ARHGEF3 AC069185.1 ZNF654 CDKN2C IQUB LRFN2 ENSG00000267348 HDDC3 ATXN2-AS CGREF1 MIR129-2 SPAAR BAZ2B-AS1 KANK1 RANBP17 CLEC11A TSC22D4 MOGS USP33 SLC25A27 ZFHX3-AS1 RNF34 ENSG00000233723 CDH10
ENSG00000246263 LINC01134 ZNF16 MIR4669 SP6 FAM135A ENSG00000253172 STRN ENSG00000248050 AC008543.4 TRIM62 FGF9 NPAS4 EPS8 THRAP3 PPP1R2 HSF2 ENSG00000226445 SATB2-AS1 GALC GRM8 SACK1G ENSG00000239569 HTRA2 PRRC2C
ENSG00000229738 CGRRF1 RIF1 EML1 MIR3659HG GBA1 VDR DDX23 DNAJA2 ENSG00000271598 LRCH1 PABPN1 SNORD84 MXI1 TIMCC DAB2 RPS2 GNAQ RNU6-1105P FAM89B PLAGL2 ENSG00000213344 DCUN1D5 AC024560.1 DYDC2
TRIM61 DGCR5-1 RUSF1 SERINC2 EFCAB5 GNG12-AS1 AMMECR1 RALGAPA1P1 LINC02722 ZCCHC7 FHIP2A ORC2 ZNF12 AC090358.1 EMG1-1 MCTP1 SSH3 USP8 SUSD6 HDLBP MIR34AHG TOPORS L1TD1 LOC105374971 TP53
RNA5SP19 TBC1D24 AL136172.1 MLX ESCO2 NEURL1 MCHR1 AC004233.3 RPL36A-HNRNPH2 PFKFB3 KIF5A ENSG00000251298 ENSG00000240429 ERO1A ARRDC3-AS1 FBXW8 FNIP1 CAMK1D ENSG00000229836 AC023511.1 TMEM183A AC006449.6 LINC02731 NEDD9 CD81
AC009163.7 ENSG00000213025 RSL24D1 AC092143.2 ADNP-AS1 ENSG00000258465 CARMIL2P1 DHX15 SLC39A8 AP3M2 RLF CS TRPC4 C19orf85 CSMD2 RPS20P17 ZNF343 NPFFR1 PLPPR2 ARHGAP29 TRIR RPP40 ENSG00000231933 PCSK2 ENSG00000232104
GCSAM ING4 ILF2 ZNF529-AS1 ODR4 NPM2 PAQR8 AGTPBP1 MIR5587 SNRNP48 NUP133 TBX3 PARVB JAM3 TIAM1-AS1 AL139288.1 LINC01460 ENSG00000256982 SEC11C TIMM17A MIR193A REXO2 RGS17 CDK5 ENSG00000279613
B3GNT7 ENSG00000259867 ENSG00000234789 SEL1L2 TMSB4Y NLE1 AC120024.1 ENSG00000280087 ARL5A ATXN2 MOK PRRC1 ANKRD37 ARAP1 UGT2B7 LYRM1 TMEM267 ENSG00000240790 ENSG00000268173 TLE2 CFLAR-AS1 BCRP3 SMURF2 ENSG00000223508 GNS
DENND1B OR5BH1P FAM216A AC133634.1 NFKBIB HERC1 AC114489.1 MAGED1 AL031848.2 PTAR1 LURAP1 NDE1 NOL6 UNK OXCT2P1 MX2 TNPO3 H2BC27P MIR4487 RNA5SP18 ECHS1 FUBP3 SSB TTC23L EFNB3
CEP85 AASS SELENOS PLPPR5-AS1 SOD3 ZNF219 GPX2 LRRC8B RFC3 RNFT1-DT MAF ZNF367 ZNF420 EBI3 PIAS1 LHFPL4 ACSL5 C3 ZDHHC5 DDOST ZBTB32 SINHCAF TRAV8-3 CLDN14-AS1 KRI1
AC091132.2 BICD2 EIF1AD ARHGAP39 MIR1205 WSCD1 CHURC1 ENSG00000268957 DDIAS AC020558.1 SCN4B LOXL1-AS1 ENTPD7 ENSG00000213866 PSD2 SLC24A1 CD79A DCDC2 MORC4 DYNLRB2 GALNT17 PEX11A PXDC1 ADAMTS15 EIF4E3
DRG1 CTSS SNX9 TMEM269 POMGNT1 PHTF2 ENSG00000243085 CCDC71L TADA2A ENSG00000227910 ENSG00000225407 PRPF18 CCNA2 KIF18A AC012322.1 TBX10 U47924.2 JAKMIP2 ENSG00000267314 PPP3CB-AS1 AL513211.1 ENSG00000257341 STAG3L5P ENSG00000277524 AC015522.1
AC022182.1 ZNF703 RPS21-DT WDR83OS CYP27C1 AL359555.1 LMF1 MIR8077 ARHGAP26 ANKRD6 TRAJ35 TANGO6 ENSG00000226268 TBC1D14 NUP85 TRGV7 RAB37 COPS8-DT TMEM102 MYL12-AS1 DDX56 MCM2 ZPR1 AL121845.4 MIR4470
CTU2 ACTR10 MIR5683 PICSAR RIPOR2 TRPC4AP STPG4 MCUR1 TMEM39A GHRL GSTK1 PDE4DIPP6 RAET1E DYNC1LI1 ARF4 COBLL1 ENSG00000267751 DNAJC9 KIR3DX1 DYRK3-AS1 HSD52 ZIK1 BMP1 DNAJB5-DT CCZ1P1
ENSG00000214210 SPIB STAT6 CACNA2D1 UTP11 WDR43 GALNTL6 ATP5MG ABHD14B LRRC8E DCK PDGFA-DT ENSG00000273784 RECQL4 RAB38 MIR181A2HG HSPA1B ADGRL2 SNRNP200 GIT2 BRD9P1 KPNA4 ENSG00000281273 TMEM63B ENSG00000257379
RUMY1 RBM6 SLC4A2 CREBL2 HECTD4 ARHGAP27 AC053503.5 CARD8 ENSG00000275001 MIR3154 LOC101927993 ENSG00000256514 ENSG00000224647 CTNND2 LINC01393 ENSG00000237753 ENSG00000250309 DGKB BCKDK HSD17B14 ENSG00000226756 PDE3B FIP1L1 MYO1F HIRA
FABP5 ENSG00000254871 IL12RB2 FOXI1 SYDE1 AC108142.1 PRKCG MIR4638 ACO1 FBXO10 NBPF19 LINC02985 ENSG00000225446 TYW1 ABLIM2 INSM1 PLLP DPYD TRPM4 LOC100652967 DDRGK1 IVD SUOX SLC35F2 BZW1
AC067969.2 ADGRB1 CNOT4 ACP3 MIR4515 BLK MSTO1 DNAJB8-AS1 GPR137 ENSG00000245156 CAPN1-AS1 CUTA CCL17 PCNA ACTR8 ENSG00000232487 AC074044.1 AC093752.2 AC087388.1 PLPP1 PPP1R9A RNF212 IGFBP7 AC010654.1 TSEN54
ENSG00000268266 CZIB TEC KANK1-AS1 CFAP100-DT KRT17 ALDH3A1 STX17 SLC16A6 XKR4 TTLL10 S1PR5 FREM1 MRPL39 TUBA1C ENSG00000236437 STARD4 AC013394.1 RBMS3 MIR212 AC016737.2 RGS14 LPCAT4 GNG8 VWA8-AS1
AKAP13 ZP3 SNX1 PAIP2 PRR14L ICMT CDC42 RPS26 CDH6 CNIH3 MOB2 LINC01990 IDH3A H1-2 ACY3 DNAAF6 SNX22 HNRNPDL DDHD1 DPM1 TPGS1 TPR AC100791.2 DHX40 ZPLD1
SLC3A2 MRPL34 UPF3A ARHGEF9 PCSK5 PLEKHO1 PLEKHJ1 ZCRB1 ENSG00000260148 DIABLO TM6SF2 TOLLIP-DT KCTD8 AC104534.1 CALCOCO2 ENSG00000178836 SHPK RPL26L1-AS1 LMO7-AS1 ENSG00000228737 MON1B MIR4727 ARID3C BMS1P1 NBPF1
ENSG00000259474 AC005013.1 SLC5A4-AS1 ENSG00000278995 PDGFD HESX1 MRPL1 CDK2 TM6SF1 CCDC191 AL096828.3 HIF1A-AS3 CCDC160 GLUD1 AC010401.1 IFITM2 DRAXIN AC244453.2 ATG14 MIIP NAT9 ST6GALNAC6 MAU2 STK11 RNY4P30
ATG4C ZNF236 MRPL38 DDR1 PACSIN3 TTLL9 ASPG ZNF532 CCDC33 EIF3G NAA40 ENSG00000238045 MOV10L1 HS6ST3 LINC02577 ZNF266 ENSG00000241889 GCAT ARSG F2RL3 DLGAP4 TCAF1 ENSG00000256098 RRP7BP COX7A2
C1orf116 KCNK10 ENSG00000283619 ENSG00000230415 LOC105372558 MOCS2 AC083862.2 EFCAB10 HMGN3 ENSG00000226864 INTS6 SMIM18 ENSG00000216775 AC009102.2 ZKSCAN5 SGMS2 GIPC2 ANLN AC127521.1 EPN3 ZNF155 KYAT3 DIO2-AS1 CNN1 LINC02535
TNFRSF21 AL110115.2 GPRASP3 RBBP7 DYSF LINC02593 NAB2 ENSG00000259053 RSPH1 KMT2D FGR RAMP1 ST6GALNAC2 AK6 NSUN3 ENSG00000212127 HES1 GJB1 S100P ENSG00000279273 LOC730668 PPM1L RNU6-92P CHD7 LINC00870
ENSG00000259054 POLR3D LMNB1-DT AL157392.5 AP005264.1 LOC122526780 WIZ DHPS ENSG00000254610 TPSP2 CD70 MECP2 TTF2 CPSF1 OVCA2 AIDA MIR3663 AL133467.4 CYBC1 AC009505.1 UBQLN4 PKIB CA5BP1 CPZ ENSG00000227589
DEFB109F PITHD1 ENSG00000275693 MTG2 FBXL2 TIPE2 STAT2 ZNF236-DT ENSG00000248538 PTPRN2 ENSG00000237154 AC246787.2 NKAPD1 TBXA2R TCTN2 YDJC AC092811.1 PPP1R12A-AS1 ENSG00000259717 PDLIM3 CYC1 POMT1 LINC00881 PAX2 ORC4
ENSG00000242908 PFN1 BMP7 COX20 DCAF1 ZGRF1 SOCS5P5 KCNJ2-AS1 FAM228B CARD14 HECTD3 C15orf40 PFN2 HIGD2B ZNF252P MIR5708 DPY19L2P3 C18orf54 ZNF345 SMC2 TIMM21 EDC3 AC020922.4 AC022144.1 IGDCC4
DNAJC14 ATP6V1B2 AL358472.4 MDFI DAAM1 ENSG00000276229 BX284656.2 GSDME ENSG00000279716 ENSG00000261821 ENSG00000269749 NOL3 ENSG00000227205 ACOX3 ENSG00000278872 MSLNL AC018685.1 ZBTB39 ENSG00000256717 RTP2 HIGD1A SZRD1 ENSG00000264538 IBA57 BNIP3L
CEP295NL TPGS2 AMN1-AS1 ZNF736 ZNF252P-AS1 ENSG00000266865 KEL AC133919.2 ENSG00000267409 ENSG00000267422 AC034213.1 FKRP MAPKAP1 CDKN2D GLS2 NRBP1 ENSG00000280303 LINC00996 HEY2 CUL4B LINC01465 MT1F ATL3 ZNF282 MMP19
KATNA1 ENSG00000237923 DNAJC25-GNG10 ERICH6-AS1 PTGER4 KAT6A ZNF567 TAF4 ENSG00000273998 MISO1 POMT2 TNFRSF6B ENSG00000283403 CIDEB FAM227B CIMAP1D AC068025.1 ADORA2A LARGE1-AS1 CTBP2 PLA2G12B ENSG00000176007 MAP3K14 DAAM2 CSPG4
RAD17 LOC107984365 MT1IP UPP1 DNAAF10 MIR6080 AIF1L ENSG00000260493 ATAD3A SMIM10L2A DMKN AL109614.1 RNU6-1160P RHPN2 ENSG00000217372 PEX19 DENND11 AL022328.3 MSI2 NKX6-1 SMPD2 IFIT5 DDX60 FAM241B RGN
ZBTB18 ATG2B SFMBT2 ARK2C TMEM231 EPHA5-AS1 FYTTD1 MAGEC1 LINC00668 MEN1 TRMT10A GPX3 FOSL1 EXOSC10 TMEM250 DPPA5 H2BC3 FUNDC2 IGSF3 AP006621.1 ENSG00000248751 SIRAL2 SRGAP2B PHLPP1 ENSG00000258507
SMG1P3 RASSF6 FBXO30 RP9P TRIM46 CEMP1 ENSG00000275559 NAE1 ATP6V0A1 TTLL11-IT1 RMI2 ENSG00000259827 DPP7 ADTRP OSBPL3 ZNF211 ENSG00000226355 AC111170.1 PCED1B INTS11 NRIP1 NBR1 INMT-MINDY4 TMEM263-DT THBS3-AS1
SH3TC2 LSM2 PDP1 NOL4L-AS1 MXRA7 RPSAP17 ENSG00000224277 RBM14 CNR2 ADAT2 AC013403.2 ENSG00000267261 ENSG00000255513 STEAP3 CPN1 ZNF792 LINC01003 LINC00221 OSCAR XDH NRIP3 AC009088.3 GRM5 ZNF106 C1orf220
PPP1R10 ANKRD26P4 OGA AC034206.1 ENSG00000282836 ENSG00000232994 H2AZ1 ZNF295-AS1 ENSG00000269242 ENSG00000269711 ENSG00000258665 ENSG00000244490 AC024909.1 LOC101927269 ST3GAL5 MRPS23 USP3 OSBP RRP1B ENSG00000264655 GJB2 EVPL CLK2 EFNA1 GLB1
PTGFRN PEX7 VAV1 TNRC6C-AS1 SNRPD1 NCAM1-AS2 ZNF263 ITGA7 HNRNPLL ATP6V1F MYH9 AC064805.1 PRDM15 SEC24D LETMD1 MT-TF ENSG00000231643 IMP3 FUCA1 TMEM45B SOX12 PAN2 PLAC8 EFNA4 ENSG00000258777
COA1 AC021678.2 PIGC ABCC3 COX18 ZDHHC12 AZIN1 MRGPRF PRSS48 TMEM163 MLF2 GFM1 CSPP1 AMN1 GNE ZNF596 SMCR8 PDCD2L AC006111.2 CRELD1 NAV2 IFT46 WNK3 AEBP1 GRHPR
SPATC1 KRT80 SLC35F4 AF131215.2 ANKRD2 FKBP8 CYFIP1 DPYSL2 IGFBP1 MATCAP1 AMDHD2 MTND3P19 DPYSL3 MIR574 NCAPH2 LINC02897 GLI1 METTL4 REXO5 PTPN5 DSEL-AS1 AC025741.1 CSNK1A1 ENSG00000280345 ARL6IP6
DOCK4 AC078802.1 ZNF490 AC079790.1 MAP2K4P1 TIMM9 EMC4 AC091564.5 SLC2A5 ZNF484 ENSG00000278643 AC005597.1 PRSS51 LRP5L RAB6A RDX SYT9 COA6 SRSF9 PFAS SERP2 RAB9B CASP9 RBM15B GPR137B
CCDC38 AMBRA1 CDCA5 SZT2 ENSG00000231711 PLXDC1 GH1 HYI-AS1 ENSG00000270344 ZNF175 ENSG00000270549 MIRLET7IHG CAMKV RNA5SP243 ENSG00000271040 UTS2R DPH1 MYO18A ENSG00000267121 AC108058.1 AC073050.1 NR1D1 ENSG00000232750 PTOV1 GLG1
CLK1 OGFOD1 BEND3 CWF19L1 C10orf55 MIR2113HG FZD10 AL139384.2 DNAAF3 ENSG00000224086 UBXN4 NOS1AP HMGB1P5 AP2B1 ENSG00000283208 MALAT1 RIC1 IGFBP2 ENSG00000228616 ENSG00000230043 CTBP1-AS THUMPD1 ZNF833P MPHOSPH10 MS4A7
BRINP2 B3GALNT1 ABHD1 PPP1R14A SLC25A17 TRPA1 LINC00173 NUDT10 SPATA33 MXD3 ENSG00000234816 RBKS MINDY4 SNRPD3 GAS6 MME RANGRF OPTN ENPP4 TSPAN32 FADS2 UROD AC116036.2 TSKU-AS1 TKFC
ENSG00000229167 TAFA4 PI16 DRAM2 PWWP3B SGO2 KDM2B CDH24 ENSG00000225264 SYT4 SLC52A3 AP000919.4 SPA17 PRR15 EDRF1-DT ENSG00000261832 ENSG00000255093 GRAMD2A AC015660.3 ENSG00000279901 ENSG00000260851 KTN1 SNORD46 ODF2L CNDP2
TSNARE1 COA8 NTMT1 IRGM COA7 MIR199B OTX2 LINC02324 DNASE1L1 DDIT4L DDX11 CD24 CSNK2A1 UMAD1 FLT3LG LINC02851 AL139412.1 REEP3 MYRF MIR130AHG AGFG1 ZNF254 COL13A1 LINC00554 BROX
PRECSIT MIB1 NAIF1 WIPF3 TPH2 LINC01139 GGTA1 TMED3 GRIP2 TM4SF1-AS1 LOC105370802 ST8SIA4 ENSG00000273189 RHCE FCSK HS3ST5 COX10-DT EIF4EBP3 GLIS1 PRCD TOMM40 MTIF3 COA4 ENSG00000233058 RCOR1
CASP2 AL356740.3 CASP4 CLDN23 C19orf44 UTP23 IFRD1 PLPP3 BAZ2A RNU6-2 NFKBIL1 MBD4 ZWINT USP3-AS1 ATG10 AC099314.1 FLJ30679 STAT5B CPSF6 THAP3 MIR3939 HR EHD3 SIPA1L3 CBLL1
ADORA1 CENPC ENSG00000267740 VTA1 ZNF746 ALKBH5 ENSG00000246448 LOXHD1 CLMN HHIPL1 SYBU HSCB CD82 KCP ENSG00000269755 AC005757.1 ENSG00000241754 EIF1P4 JMJD7 NCLN NBPF25P TFIP11 ENSG00000256646 PKP2 ENSG00000259031
ZNF227 GOT2 AL353622.2 TIGAR DMP1-AS1 COQ2 AMIGO3 ARHGAP11A SKA3 AC008443.4 ATP13A2 ENSG00000239523 RPS4X ENSG00000259066 RAB33B TACR1-AS1 LINC02800 ENSG00000263709 PARGP1 GRHL2 ENSG00000242736 NUP50 ZNF675 CCDC192 MTUS1
GSTM2 APOBEC3B CEBPB MANCR CAMK2B CCDC68 ENSG00000244619 CHD9 NSMF ENSG00000236255 ENSG00000260443 TMEM167A PIGA GATA1 TOP3A ENSG00000278969 LRRC15 LMAN1 GLUD1P2 FAM219B FAM241A SPATA12 ITPRID2 SNORD26 NDUFAF7
SH3BGRL3 PPA1 ZNF586 MYPN RBMX2 ATG12 DUSP3 ENSG00000232445 RNA5SP200 ZW10 DOK5 TMEM101 PPP1R16B ATMIN TVP23A GPSM2 NLGN4Y CLN3 H3P25 BECN1 LINC01623 ZNF805 RASIP1 NEMF MIRLET7E
RPS2P36 AL392172.1 MNS1 SFXN3 RINL BTBD1 EMX2 MIR301B SLC25A37 PATL2 SCRT1 ENSG00000262099 RAB33B-AS1 AL592424.1 ECI2-DT MAP7-AS1 HOXB7 XPO6 PSMB8 NRM ENSG00000267228 DNAJC27-AS1 SPAG7 GNG7 CRIM1
LINC02210-CRHR1 MIR3180-4 CDH8 VCPIP1 STC2 SRARP ENSG00000273047 WAPL ATP1A4 MOCS2-DT AC117394.2 PRELID2 EDA2R MIR4736 NUDT13 LOC105369885 ENSG00000213590 LINC01962 AC011445.2 KIF2A ENSG00000249240 SNRPF-DT SYCE1 SOWAHC MAF1
ABRAXAS1 ALKBH2 ENSG00000228998 CYP2T1P IL23R ANKRD11-AS2 MAFF BFSP1 PDLIM5 NTAN1 CSGALNACT2-DT PSMB6 ILRUN-AS1 MIR572 ENSG00000268400 CNOT3 DNAH12 MIR3196 AC004825.2 GOLM2 LONP2 MT1A ENSG00000249650 ENSG00000231702 SV2A
RNF227 MED7 THBD SMG8 BRIP1 LRRC61 ALKBH3 HAUS8 ZDHHC13 NALT1 DHDDS TULP2 NDUFA6 TTC39B HAND2 LINC02875 CCL4L2 VDAC3 PANK3P1 PSAP SH3RF2 SNX4 DOCK2 ZNF141 RPL24P4
AL137856.1 BAIAP2 ARRDC1-AS1 CDKN3 PCSK4 ADPRHL1 DEXI LINC03125 HTR4 SLC2A11 RCN3 MAN2B1 ENSG00000228695 ENSG00000253720 PIP4P1 EPHA7 ENSG00000237347 ENSG00000277809 SIGLEC15 SLC7A5 PHF10 DPP3 PRDX4 TSN BAHD1
VAT1L SERPINF2 PSMA2 OTULIN LRRC37A7P ENSG00000280778 OSBP2 AC004466.2 UBAP2L NIFK-AS1 ENSG00000250600 P2RX7 KCNS3 HMGXB3 PTGES2 SLC35B3 POGLUT2 IKBKE ENSG00000269961 AL022313.2 ENSG00000248278 EEF1G CHPF2 NDEL1 ENSG00000261793
LYPD6B DOCK7 ZNF518B CDPF1 CITED4 FMO4 CCNE1 TMEM67 POMGNT2 IL4I1 IL5 SGSM1 CES3 NT5C3B CNTN4 AC005332.1 PITPNA ENSG00000259943 MRAP2 AP1B1 P3R3URF RNU6-1028P NAB1 QPCT DUSP22
ENSG00000283485 CDC37L1 HSD11B1 AL161772.1 AC002091.1 MTR CREB3L3 ART4 IQGAP1 MIR6792 ENSG00000162840 ENSG00000236591 ENSG00000250339 ENSG00000237920 MAP7 AC108488.1 AC078776.1 ILF3-DT CCSER2 MIR367 ENSG00000250299 LOC124904634 AC011495.3 DNMBP PCP4
VGLL3 SPAG8 AL133346.1 IGHD1-26 NRN1L ZNF433-AS1 HNRNPAB LINC01518 CHCHD3 ADRA2C ST8SIA5 STK4-DT ENSG00000267624 LINC00879 RPL36A PGF PNN XRCC3 CFL2 ENSG00000277444 MCPH1-DT KLKB1 ARFGEF2 NIPSNAP1 ICAM5
PRDX3 DOP1A RNU6ATAC32P TMSB15B STT3A AC009446.1 AC114737.3 NR1I3 ENTPD1 LEMD1-AS1 AIMP2 MTSS2 ENSG00000224988 NRXN1-DT NDUFB5 H1-10 LINC02506 BIRC3 FAM199X SOCS5 GPR132 SLC35A4 ABO H4C8 PEBP4
MYOG SEC23A-AS1 FLYWCH1 MTFMT ADRA1A ARHGAP10 FIRRE ACKR2 AC013391.3 ALG5 DNAJC6 AC017100.1 PIPOX YAE1-DT NAA10 ENSG00000258655 MAMDC4 ZKSCAN2 GPC4 PRAG1 FZD9 SLC25A35 LINC01825 MIR6127 ASPHD2
BICD1 HIVEP3 TMEM39B STX10 LGR5 PSMD4 AL049796.1 PDE4C NCOA6 PLA2G12A Metazoa_SRP LINC01370 CSNK1G3 QRICH2 ENSG00000279803 MIDEAS-AS1 ARL8B B2M NPEPPS HIRIP3 AC017104.3 CDCA8 LINC00968 TRAV3 MYBPC1
ZBTB45 ARL4C ADPGK-AS1 SLC5A5 AC021016.3 H2BC16P SNX25 SH3BP4 MALT1 PSMC3 ZMYND12 RIC8A CRYBG2 ATP8A2 PACC1 AC006111.1 NLGN2 RPEL1 ENSG00000243022 MTMR1 AC091133.3 AC068790.6 TAFA2 AHNAK SYT15B
MYO9A AC008572.1 ZSCAN9 MRPS7 USO1 MANBAL DBT ABHD4 MIR548C RPL35A MIR4783 XIAP SPAG5 LHX6 PHC3 ARL5B SERINC4 WFS1 LPIN1 ENSG00000226085 KMT5C ENSG00000228506 LRFN3 USHBP1 ABT1
RASA4 ENSG00000261130 CEACAM4 TRUB2 ISLR2 CLEC2D MIR4692 LHX2 PDE11A AL391335.1 RAB13 AC098614.1 CLSTN3 H2AC13 FXYD6-FXYD2 CLMB ENSG00000261215 FLNA ENSG00000220884 ELF1 IL6R LOC392145 MIR4479 TCF12 RPL18A
PAPSS2 ENSG00000257818 ENSG00000265574 CCDC159 NCBP1 BMP8A NGEF FAM114A1 AL590705.1 OTUD6B-AS1 ENSG00000271959 ZNF34 AC068014.1 IL10RB MATR3 PPP2CB ATP5F1D JPT2 IQSEC2 CNTN2 AC119427.1 AP003119.1 CIBAR1-DT CTBS KCNN4
PRSS21 CCDC144NL ENSG00000276609 NR3C2 TMEM45A ADGRD1 ANKRD11 DNAJC16 SPART-AS1 AC134312.4 NT5M CCDC51 PDZK1IP1 DENND2A SCIRT CNNM1 HINFP THRSP CDS2 SLC1A3-AS1 CUTC DNAJC9-AS1 HLA-DQB1 AC092117.1 FUT8
MIR124-1HG AC092807.3 RNF44 ACTR3C GMDS-DT AC008406.3 LINC00941 ZAN SWSAP1 NCS1 SPIRE1 ENSG00000232121 LDLRAP1 RIT1 MFSD2A ENSG00000261800 ENSG00000235105 ONECUT1 ENSG00000182257 HSPA1L VAC14 OXGR1 HEPACAM LOC105371200 BTBD16
MAGOH-DT AC064802.1 IRX3 IKBIP C2orf69P1 SPDYC VPS25 OPA3 AC013451.2 AL162231.2 ENSG00000235513 ACSBG2 AC027243.2 ARFRP1 RNA5SP146 RAD21 FBXL9P ENSG00000280388 ENSG00000204188 ENO1-AS1 PTGS2 MIR4271 HOOK3 TUB PFDN2
C2CD4B CHUK CCDC66 ENSG00000276528 LDAF1 VKORC1L1 GRID1 MIR486-2 SHISA2 ENSG00000256248 CKM RPPH1 DDX6 BEST3 SAT1 BCL6 HIGD1B WDR90 AKT3 LIMD2 SLC25A21-AS1 NUTF2 UBR5 NEBL FHL1
ANKDD1B YIF1B LPAL2 L3MBTL4 AC068205.2 IGHMBP2 CCDC3 FMR1-AS1 SEC13 CD34 NEAT1 HES3 TBCEL COX4I1 BBS7-DT MIR618 CSHL1 AL157888.1 ENSG00000261485 PIM2 CYP3A5 ENSG00000279539 ACSL4 DMPK ELP1
MIR4294 SULT1B1 RAB22A ID1 TFDP2 GPATCH11 R3HDML-AS1 LEP POFUT1 P4HTM ASCC2 ENSG00000223749 SDHAP4 ARHGEF37 TMEM94 LGALS3BP ARHGEF17 MIR320A SEMA4G TSPAN33 HNF1A ARPC4 CTRL ZNF224 PNMA1
MIR23B ENSG00000224467 RSBN1L OAS2 DUSP14 ERGIC1 NKX3-2 CCDC61 MRPL45 ENSG00000274356 HMGN1 P3H4 MSLN CCL27 ENSG00000255198 RN7SL346P PDE2A SELENOOLP PROCR ENSG00000243479 TP53RK CASP7 HOXA1 ARHGAP42 ENSG00000257126
AXDND1 LGALS9 ENSG00000260565 IRX5 NOL10 BLCAP CCR10 RGS20 GATM ENSG00000255139 SSTR2 PSMD11 C12orf43 MARF1 PSMB10 APOE MIR589 LYSMD2 CHAF1B ENSG00000256347 NCK1-DT TNFRSF12A ENSG00000271099 ENSG00000278954 ENSG00000223473
SLC25A25 SLC25A6 ABRAXAS2 CLK4 ANKRD16 NFKBIZ ENSG00000250644 CFAP54 TRAF3IP3 ENSG00000260908 NFATC4 ENSG00000271180 AC000067.1 GP6 LAMC3 KLB ENSG00000279809 MIR101-2 FBLN5 ARCN1 GLTC1 PLEKHA1 PYY POGZ TRIO
IFIT3 MAG DYNC1LI2 AP000640.1 ENSG00000274760 CCDC127 WDR25 BRICD5 UNC5B LOC100289206 RASGRF2 RBM12 ROR2 NTRAS AC093512.1 YWHAE MSRB3 ANKRD27 ARX MYO15A ENSG00000226942 AC003991.1 ZP1 AC098934.4 ENSG00000279491
ZNF865 ASPDH ENSG00000248121 HOXA6 EVC PAG1 QPCTL ZNF488 RILPL2 KCNG1 SEPHS1 ENSG00000224680 ENSG00000106540 POC5 LINC00989 PSENEN ENSG00000255085 AC068580.1 SLC6A4 ENSG00000263620 CHRNB4 TLR4 RNU6-1004P MAPK8 MIR6746
VSIG10L GLIPR1L1 BNC2-AS1 SHANK2 LRRC4 EMP3 PCDH8 XKR5 CENPO KF456478.1 NOVA1-DT GNG12 COX6A1 TRIM52 ETNK2 TMT1B ZNF761 LINC03126 HCN3 AARD ESPL1 AC138466.1 ZNF382 ENSG00000283332 GTF2A1-AS1
VGF KIF14 DLX2 ARFIP2 BAG1 TRANK1 MFSD12 HOXC9 CDK5R2 CDC14B PKHD1 NRG2 TRIM35 MXRA5 LOC105369187 KCNN3 ZZZ3 MFHAS1 ENSG00000239899 CCNA1 SHTN1 WDR75 CCDC32 ENSG00000267506 IREB2
PSMG1 EPB41L2 ENSG00000279441 SLC50A1 LAMA4 COL26A1 ZNF709 KLHL42 MIR3124 ENSG00000145075 ENSG00000252139 REX1BD ENSG00000223721 CIPC COLQ IRF3 SEPTIN1 LCIIAR NAA16 RHOU LSG1 ENSG00000259564 KHDC1 PLCD4 PRELID3BP5
TAF8 ZPBP2 MALL NOA1 GAPDH ENSG00000227175 CCDC63 P2RY1 OSBPL9 THAP6 GMEB1 MIR1228 UTP18 LRRC37A3 ENSG00000225386 R3HCC1L MCAM CT55 ENSG00000257878 FAAH KIF20B CAVIN3 REV3L LMX1B PFKFB2
LINC02614 DDX31 ENSG00000231916 MEF2C ENSG00000254294 SEPTIN2 MPZ AC005225.2 PGK1 SBNO1 SAP30 ZNF653 ANKRD42 NUFIP1 ENSG00000234008 SHISAL1 NDUFC2 CTSL STXBP3 FAM185A S1PR1 RDH5 USP30 PYROXD2 TCEAL8
ZBTB34 PSMB8-AS1 CRYZL1 MCUB CCDC170 POLH TMPRSS12 ENSG00000275069 RAB14 TXNRD1-AS1 DAD1 TDP1 ENSG00000260404 GATD1-DT RAB5C FAHD2A ANKS6 ENSG00000224505 TBC1D4 ACAP3 PTPN18 DIPK2A HNRNPM CDT1 ENSG00000270435
KIF2C RPS12P18 AC034102.3 DNPH1 ST8SIA1 SNORD101 IL12A-AS1 TENM2 DRAP1 OGT BEX2 ENSG00000281010 NKPD1 MIR6794 CDC42EP3 FBRSL1 LPP RARRES1 EFNA2 TMPRSS3 FBP1 OAF RTEL1-TNFRSF6B UNC50 AC133550.3
AC104984.1 LARP4B MTMR11 TMEM141 ENSG00000265798 AC132872.2 OVCH1 C2CD2 CIP2A LOC124902324 ARL4D STX1A HNMT FXR2 SRRM3 ENSG00000261431 ZNF646 TRAFD1 TBL2 AL451042.1 CLIC4 CFAP263 MBNL3 DISC1 PITPNA-AS1
ENSG00000257545 ENSG00000266950 AKNAD1 DUSP9 SLC25A34 UPF2 KLK1 ENSG00000249572 GALNT12 MIR4312 LEO1 EIF4E1B CHADL HMOX1 PSMD8 MTMR9LP SLC19A2 CMPK1 RAVER2 SCAMP1 SETD1B EPHX2 MEGF8 AC021242.3 ENSG00000234174
ESAM-AS1 PTENP1-AS SNHG32 ULK4 SLC39A6 MILIP EPAS1 CCL2 U91324.1 OXSM LOC124903523 UBE2F UQCRB-AS1 ENSG00000270593 TUBA3FP PDLIM1 PCDHA4 VAT1 JAKMIP3 RPRD2 AC113189.1 LCP1 FOXC2 XNDC1N FAIM
PLEC H4C1 SCNN1A EPHA6 AC121338.1 AMOTL2 LINC02624 LOC105377134 ENSG00000224167 PRDM12 ENSG00000258256 FAR2P3 FIG4 THRB LOC101929536 PABPN1L AC048341.2 HAGH PDCD11 LINC01692 REL-DT CCDC106 AC114341.1 SRSF7 LINC00648
RAB19 CPNE8 PLEKHM2 CUEDC1 SNORD1B DCXR ENSG00000276496 YIPF7 NDUFB2 AC009093.4 SEC24B UAP1L1 MAPKBP1 NOLC1 REDIC1 SRD5A3 IGKJ2 YIPF3 MAL ENSG00000227486 NAPRT PPP2R5E CSMD2-AS1 LINC01300 SLC9A3
TSGA10 MICAL2 ENSG00000258999 ZNF277 ENSG00000214347 CDHR4 PEX14 HMGN2 AL031670.1 BLTP2 ENSG00000283000 FAM184A FBXO9 MROCKI RLIG1 NRIP3-DT GLO1 LMAN1L NKAIN2 RPA3 GALNT14 GFRA1 ZNF347 ENSG00000283342 C4orf33
MYL6B SH3BP5 FBXO15 SOX15 HMOX2 AC006116.9 LINC00028 SUN2 PTGES3L GMPR2 MAP3K10 SMARCD2 BIN1 ENSG00000272619 URB1 ZNF385D AC021534.1 GCLC ATXN1L ENSG00000166272 LEF1-AS1 IRF2-DT LINC01270 MTNAP1 WDR47
EDC4 ENSG00000267321 ENSG00000233529 VSIG10 AIRE DDN-AS1 RNPS1 TARBP1 SCYL3 EOLA2-DT RABGAP1L ATP5MC1 ETV7 SLC25A45 ENSG00000256861 NEK2 RAP2C-AS1 ATP6AP1-DT TMEM221 AC245884.8 RPS27 AF038458.2 COX8A TRIM37 AC005920.3
MIR6730 EME1 KCTD9 IFT122 OLFM3 DDX17 RNA5SP21 KLHDC1 MTMR2 EXOSC9 OBI1 WARS2-AS1 TMEM263 DKK2 MAP1B POLR2I DGCR8 CXorf38 SPATA6 RPL13P5 MIR6784 ENSG00000226819 SGPL1 GRM1 SLC12A9
AMIGO2 C1QTNF4 TWF2-DT LOC105370947 ENSG00000280367 ABI3 MED29 PTPRO ENSG00000279430 ENSG00000255958 RF02164 LINC00841 HTR5A DENND6B ENSG00000272273 EXD1 PIK3C3 SAT1-DT NET1 CASP6 RBM34 LINC01558 MRPS2 BIVM RGS5
CMTM6 ST8SIA6-AS1 EGF ENSG00000225398 ENSG00000282413 SNORA17A GID8 MINPP1 FAM86EP AC104664.1 TSPAN19 AC104123.1 DCTD C1R LARGE2 PIK3C2B ITGB1 CLPB KIF21A MYO1B DCAF8-DT AL157832.1 HSBP1 ZBTB9 PI4KA

Factor: TAF1 (TATA-box binding protein associated factor 1)
